Organism: Mus musculus
Source: Enrichr library TRANSFAC and JASPAR PWMs (part 1 of 2)
Set type: genes with a predicted binding motif of a transcription factor near the promoter
Resource: http://jaspar.genereg.net/html/DOWNLOAD/

Genes (3269):
Pdc, Ip6k2, Dennd2c, Spef1l, Rab4b, Fshb, Selp, Clic3, Or51f23, Fabp4, Stab1, Eras, Zfp385b, Tbrg4, Or7e175, BC016579, Pcdhb15, Serpinb2, Or5d46, Pcdha3, Slc66a3, Vegfd, Cyb5rl, Gla, Cmtm2b,
Slirp, Phf20l1, Or5h25, Mga, Tbx4, Vmn1r216, C330018D20Rik, Cwc22rt7, Or2f1, Gm5886, Tas2r117, Tmem125, Or52j3, Or51b6, Krtap4-8, Bckdhb, Qsox2, BC003965, Or5aq7, Tsc22d3, Cdh2, Myct1, Pitx2, Slc17a2, Cyld,
Or11g2, Gdf10, Bbs1, Gm2663, Sult1d1, Atp6v1b2, Ubr3, Ldoc1, Prkag1, Htr1f, Adgre4, Vmn2r34, Or52n5, Szrd1, Gpt2, Mmp3, Hoxa5, Scrn3, Or5b98, Tektl1, Vmn2r19, LOC100040911, Ctnna2, Ubd, Dynll2,
Calm5, Srfbp1, Vmn2r28, Vmn1r27, Smarca1, Cep192, Araf, Sbk2, Pml, Vmn1r171, Or5al1, Slit3, Vmn2r20, Pcdha11, Rpl10l, Eif2s2, Or8h8, Gm57858, Or13p10, Vmn1r183, Smc1a, Hdx, Fam135b, Zkscan3, Ube2ql1,
Eif4a3l1, Eps8l3, Pcdhgb8, Ints12, Zfp809, Vmn1r72, Aim2, Zfp760, Psmg2, Ctsk, Sprr2d, Foxa1, Polr3f, Vmn2r87, Zscan5b, Lpar1, Sbno1, Vmn1r119, Ppp1r14b, Or6c88, Nol6, Npc1, Ttll6, Nkain4, Vmn1r222,
LOC100039574, Tas2r125, Cd96, Vmn1r130, Cryz, Or4c107, Pgam5, Or5h19, Dgkz, Zfp281, Ccdc166, Rspry1, Bbs12, Npcd, Ugcg, Zfp345, Rbm28, Ugt1a1, Cd34, Gimap8, Trpc4ap, Vmn2r111, Or4q3, Map3k20, BC048599,
Spout1, Slc4a2, Il13ra2, Or9q2, Slc25a3, Zfyve1, Ttc24, Polr2f, Mesd, Akap1, Zpld1, 5430402E10Rik, Or5b97, Vmn2r29, Or8d4, Syp, Eya4, Zfp420, Krtap20-2, Nt5m, Gle1, Adamts5, Hspa14, Pcdhb1, Dntt,
Rock2, Rbis, Mab21l2, Vmn1r168, Semp2l1, Rab27b, Ccl12, Rbm8a, Or5t16, Cert1, Sprr2e, Pctp, Lima1, F2rl1, Colgalt2, Zfp449, Luzp2, Pth, Spinkl, Or1e30, Erlec1, Fbp1, Spag11b, Vmn1r26, Ak8,
Fam162a, Iqcf6, Cylc1, Myo1d, Adh7, Stard6, Eid3, Iqub, Mesp1, Hoxa2, Mrgbp, Irag1, Arfip1, Cmpk2, Cltrn, Adam29, C8a, Defb4, Urad, Or5t18, Htr7, Lrrc28, Or51l14, Jade1, Ccdc86,
Orc2, Mug1, Obox3, Cntrl, Trex2, Skint10, Akr1b7, Fndc7, Cdhr3, Or8b55, Rnasek, Vmn1r225, Cyb561a3, Cfap107, Mrpl24, Gpatch8, Wdr76, Vmn1r197, Ift70a2, Cdkl3, Prdx3, Zfp951, Vmn2r21, G6pc1, Prrt3,
Mtmr14, Pcdhb5, Ttc19, Vmn2r110, Sohlh2, Ggn, Plpp5, Adarb1, Or2aj5, Slc25a48, Rif1, Ccdc163, Vmn2r5, Hhla1, Vmn1r23, Dcaf12, Arsa, Pus1, Sptbn4, Zng1, Epop, Gabrr1, Krtap6-5, Zfp592, Hoxd9,
Gys2, Defa29, Plek, Il17a, Or5b108, Fbxl7, Sigirr, Vmn2r79, Dhrs9, Etaa1, Adam7, Cd53, B3gat3, H2bc6, Slc13a1, Fgd5, Zw10, Dlgap1, Vmn2r121, Aadacl2, Bche, Vmn1r181, Krtap6-1, Trub2, Plscr4,
Smu1, Or8k35, Ccdc93, Ccdc172, Pcolce2, Plce1, Or6c215, Antxrl, Zhx2, Mrps27, Zfp948, 1700020L24Rik, Cybrd1, Pate11, Gpr88, Nap1l3, Vmn1r159, Kitl, Or9m1b, Trpa1, Virma, Tsr2, Tnxb, Or9g10, Pgr15l,
Atp13a5, Hmox2, Csf3r, Slc25a40, Tas2r108, Cyp11b2, Dsc2, Gabrq, RHOX3B, Bmyc, Zfp358, Trank1, Cfap95, Cgas, Gm5797, Abcb7, Atp5mk, Nrtn, Samt2, Samt4, Trim25, Zfp672, Mup10, Wnt16, Or6c38,
Rfx6, Tcaf2, Ndst3, Rpl9, Fndc8, Aadacl4fm1, Rps4x, Skint11, LOC100504323, Aebp1, Tnfsf18, Corin, Ganc, Or5m9b, Zmat1, Ano4, Vmn2r9, Col27a1, Tktl1, Usp17la, Meox2, Zic4, Ddx21, Pramel28, Golt1b,
Snx30, Pak1ip1, Cntn3, Txndc11, Or1e33, Gbp11, Gspt1, Cfap65, Esp36, H2-Q9, Hoxa6, Zscan20, Casp7, Slc1a7, Igf2bp3, Or5m11b, Glcci1, Vmn2r38, Tmc7, Ppp1r3g, Atl3, Naa50, Abca8a, Hnrnpd, Pggt1b,
Prox2, Pramel57, Smpd2, Vmn1r18, Obox2, Or7a37, GM14548, Gbp3, Ampd2, Stap2, H2-Q7, Mon1a, Pou2f1, Arhgap27, Sorbs3, Klhl15, Or52ab7, Lypd4, Zfp87, Stx12, Rgs1, Prune1, Rtl3, Krtap4-1, Dmc1,
Chmp1b2, Zfp623, Taf2, Cfap141, Or8k22, Vmn1r76, Vmn2r101, Rbbp5, Ascl2, Esco1, Cyp4a12b, H4c12, H3f5, Rhbdd1, Or12e8, Ca8, Gm6813, Vmn1r160, Cab39l, Vmn2r4, Cyp2ab1, Ercc6l2, Chml, Myrfl, Fabp9,
Ppp4r3c2, Crp, Zfp628, Nlrp4c, Serpina3m, Vmn2r36, Vmn2r67, Xiap, Nifk, Vmn2r123, Fam24b, Ifna5, Ccdc191, Vmn1r165, Lmtk3, Lnpk, Esp1, Cox10, Gramd1c, Rhox11, Or5p61, Rnd3, Fam174a, Fignl1, Vmn1r11,
Or52z14, Cer1, Cited1, Paqr7, Or5h23, Kcnh8, Elk3, Nt5c, Or5o1, Rxfp4, Pik3c2g, Vmn2r46, Slc39a1, Kif13b, Vta1, Prf1, Emc4, Spata31d1d, 1700011L22Rik, Htatsf1, Apex2, Stx7, Fastk, Or14c46, Vmn1r129, Srsf12,
Vmn2r78, Keg1, Sult1c1, Vmn1r13, Fgf12, Chd4, Gale, Sub1, Alas2, Colec12, Lrrc17, Kremen2, Nr1i2, AU022751, Disc1, Slc68a2, Pwwp2a, Serpina3f, Kif21b, Slc7a13, Gsto1, Cacna1f, Or4c109, Clec4a3, 2310057J18Rik,
Or5bh3, Rsl24d1, Pop5, Crisp4, Dusp12, Zfp94, Or5p56, Med1, Mettl21c, Bsph1, Lbhd2, Or4m1, Add3, Sytl2, Gm17019, Olfr100, Tas2r109, Morc2a, Vmn1r204, Adrb3, Sh3bgrl2, Rhox3c, Osgin1, Akr1c18, Sla,
Prss3b, Or5al5, Vav3, Tnfrsf9, Or5ac22, Or5k14, Mastl, Eif5b, Cwc22rt1, Slc38a6, Vmn1r107, Gspt2, Eeig1, Zfp39, Or5b12, Ube2c, Med24, Rere, Or2d3b, Or4k77, Wrn, H2-M9, Atp2b2, Otogl, Or8c15,
Mageb16, Xkr9, Rabepk, Tbx15, Mmp28, Vstm2a, Vmn1r244, Vmn1r248, Nmt2, Crebl2, Uts2b, Blvra, Or56b35, Rabgap1, Dera, Fam169a, Samt1, Ube2v2, Fam50b, Bend7, Kif5b, Pcdhb14, Or6c2b, Mpv17l, Pmaip1,
Mms22l, Vmn2r47, Npsr1, Or7g20, Gpr65, Or7e176, Gp5, Or10k2, Aloxe3, Trhr, Ninl, Cfc1, Saa2, Cyp2d34, Vmn2r99, Kcna3, H1f2, Or52e8b, Cilk1, Or5p50, Vmn2r97, Zdhhc20, Esp34, Immt, Plekhh2,
Zfp831, Stox2, Or4k35, Blvrb, Uba6, Dclk2, Ric3, Psma8, Scml2, Prss2, Slf1, Prrg1, Zbtb26, Or7g35, Or5d38, 2310009B15Rik, Cpap, Pramel19, Ap5s1, Or10ak12, 1110038F14Rik, Trem3, Oxr1, Churc1, Vmn2r88,
Rpp40, Gbp4, Il5ra, Copg1, Gosr2, AK010878, Ppp4r3c1, Tas2r130, Gm6788, Mreg, Vmn1r254, Rmnd1, Ptpn4, Vmn1r122, Sulf1, Selenoo, Pdgfra, Or10ak16, Nr2f6, Ipo11, Rpgrip1, Or10ag56, Or4c104, Slc49a3, Tlr8,
Bbox1, Ugt2b1, Nsmce3, Mcpt2, Idnk, Ezh1, Bag5, Gtf2h2, Zfp944, Lhfpl3, Pbp2, Taar3, Mief1, Svip, Arhgap44, Gsc, Gm9839, Or7g29, Nsg2, Slc36a4, Atxn3, Sprr1b, Acsbg1, Fra10ac1, Stmn2,
Gprc5b, Flvcr1, Cd209c, Or52h2, Ccdc25, Clec14a, AB056442, Or4b1c, F2, Zfr2, Krtap31-1, Rnf222, Trappc2, Oc90, Akr1b1, Ndufa6, Sis, Cenpf, Rax, Msh5, Or5m5, Mcmdc2, Or2ag15, Zfp316, Pkib,
Or6c66b, Mxi1, Or5aq6, Nmnat3, Wdfy4, Cyfip1, Vmn1r121, Sh3gl3, Tgtp1, Retnla, Naa35, Or4f53, Vmn2r15, Prkaa1, Vmn1r8, Or2aj4, Miox, Or12d17, Mtmr1, Anapc7, Bglap, Usp2, Defb48, Or5b3, Inmt,
Or14c39, Vmn1r28, Or6c208, Slc25a31, Vmn1r260, Prss1, Hfe, Pip4k2c, Or8a1b, Ifi208, Fam81a, Clec2i, Tmem255a, Med23, LOC382133, Prb1b, Zbtb32, Tceal8, Stfa1, Or4p19, Cep43, Fgf20, Vmn1r193, Or8h7, Ipcef1,
Vmn2r2, Fer1l4, Or2ab1, Tas2r136, Usp34, Twf1, Kcnk13, Or4c122, Or5j1, Irf2bp1, Casp12, Cops6, Treml1, Slc1a6, Or2j3, Ackr5, Vmn1r80, Elavl2, Ppp1r10, Or8b52, Txndc9, Vgll1, Vmn1r91, Wdhd1, Cwc22,
Zfp639, Or1af1, Hoxa10, Cimip6, Tmem151a, Dtx3, Tedc2, C1galt1, Pate14, Cd163, Dsg1b, Ush2a, Vsig1, Lingo2, Vipas39, Msrb2, Nek4, Tpp2, Vmn1r43, Zfp523, Gfra2, Myh9, Epgn, H2bc22, Klhl41,
Zscan10, Igf2, Metap1, Rnf111, Pigk, Ccdc180, Gm11992, Erv3, Tas2r135, Or8i2, Or6c6, Syde2, Pramel6, Serpina3c, Pcdhb21, Erich3, Stat5a, Or14a258, Tlcd2, Or4k44, Or1p1, Nbas, Or10d3, Or11g7, Ccnh,
Sox4, Zfp558, Lpo, Spin2c, Or2d3, Or1n2, Zcwpw1, Pard6g, Ing3, Vwa2, Or8d23, Kcnk1, Pars2, Ugt2b35, Letm2, Teddm1a, Or4f15, Brinp2, Papolg, Cd300lg, Ccdc181, Or6c74, Ssty1, Taar7e, Anxa10,
Vmn1r120, Mitf, Syne2, Tyr, Dock10, Dhfr, Or5p72, Gpr52, Gm13040, Zfp474, Bpifa3, Zfp618, Vmn1r10, Or8b1b, Sall4, Wnt8b, Or4a27, Fbxo25, Cox7a2, Micu1, Gm5938, Or51a43, Or4a66, Or7e170, Vmn1r84,
Man2c1, Nt5c1a, Or6c217, Or14c43, Hand1, Adam1b, Nags, Or7g27, Or5p76, Or6b1, Strc, Lrtm2, Vmn2r80, Cts6, Wmp, Or10ag59, Ghr, IL1F9, Vps36, Gja10, Atg4a, Rab20, P2ry14, DEAR1, Trim68,
Or2h15, Cyp2j11, Cnih4, Or10j3, Orc4, Usp44, Gabpa, Rhox3f, Or52a5, Naa15, Fcrl6, Zbtb33, Tmem120b, Pabpc1, Adam6b, BC055004, Ccdc28a, Stmn4, Scpep1, Mrgprb3, Cypt14-ps, Hccs, Ell3, Trim9, Lrrc7,
Cwc22rt4, Nfxl1, Myod1, Or2t26, Dbx1, Klkb1, Vmn1r172, Mustn1, Ndufv3, Dock9, Trp63, Ifit1bl1, Dmxl2, Adcy7, Hepacam2, Clu, Lyrm2, Garin5b, Cox11, Golga5, Prss43, Shmt2, Myh8, Or4f14b, Or52e8,
Rab21, Slc2a2, Zfyve26, Spink12, BC026590, Csmd1, Psg19, Erich2, Arln, Tas2r102, Or2h1, Id3, Cacul1, Oprk1, Limk1, Or6c202, Or6c1b, Cipc, Ifna9, Ccdc27, Zfp13, Vax1, Ercc3, Vmn1r44, Vmn1r103,
Jak3, Rsbn1, Vmn1r224, Ralyl, Aga, Krt6a, Mrpl4, Adprm, Slc39a12, Tas2r107, Pigb, Phf11, Or6c75, Zbp1, Sfmbt1, Vmn1r142, Lypd8, Tma16, Tfdp2, Wdr25, Or2t49, Or6s1, Xkr6, Tango6, Pcdhgb1,
Armcx6, Krt84, Or1f12, Dbpht2, Or6c66, Morn4, Il17f, Cers6, Gal, AY358078, H2-Q6, Or5m3, Ttc23, Mtfmt, Togaram1, Plk5, Cyp2g1, ODZ1, Igf1, Kcnab1, Myl4, Kctd16, Enkur, Ptgs1, Or52z1,
Tex15, Pcnx2, Zdhhc6, Gm13043, Dus4l, Adgrb3, Vmn2r13, Srsf19, Mcfd2, Lmo2, Gm5901, Gtf2a1, Or13p8, Klra10, Trarg1, Cep250, Ank2, Nphs2, Gp9, Scai, Or4c125, Brd7, Cd5l, Or4c121, Mypop,
Tsc22d2, Or10a5, H2ac8, Nwd2, Sprr2b, Zc3h12b, Ascc3, Tmem60, Or5m10b, Bin1, Acoxl, Dnajb3, Drc4, Rbm8a2, Crygd, Cacng2, Akr1b8, Fmo2, Or8c10, Myh3, Myh4, Cyp7a1, Tdrd6, Scn3a, Tipin,
Or5w1, MLL2, Esrrg, Trpc4, Nhs, Zfp120, Vmn2r49, Sec63, Or9m2, Zfp946, OLFR64, Ugt2a1, Vps11, Egfl7, Kplce, Vmn1r185, Capn3, Kif15, Has2, Phldb1, Rep15, Slc35g3, Or51ah3, Adh5, C5ar1,
Vmn2r108, Fam98b, Atp6v1c1, Asxl3, Eif2ak3, Lats2, Spry3, BC067068, Serpina3i, Or8b12i, A630073D07Rik, LOC100041223, Runx1, Fcer2a, Ypel4, Spag8, Prop1, Ptbp1, Gm10670, Terf2ip, Eola1, Deaf1, Gpr68, Prr23a1, Prl3c1,
Mrps25, 6030498E09Rik, Hif3a, Mre11a, Or5w19, Nudt12, Nr2c2, Ccsap, Hsfy2, Tbc1d14, Galm, Ugt1a7c, Cenpq, Ca5b, Klra6, Klra15, Kcnip3, Atg10, Hnrnpl, Vmn2r10, Wars1, Rchy1, Cep112, Pcmtd2, Sptan1,
Or4d10c, Rundc3b, Or5t5, Cd1d2, Capn6, Slc45a3, Trpc7, Cryga, Ufd1, Bpgm, BC080695, Mrpl9, Cntn4, Tfap2a, Zfp551, Tspan10, Tfb2m, Nicn1, Dbf4, Myt1l, Ermard, Rnf113a2, Pdf, Tlr2, Anp32a,
Ggcx, Zfp119b, Ankrd7, Or7e165, Scfd1, Anapc16, Gpm6a, Map2k4, Bmf, Pigs, Nlgn1, Mrpl35, Or6c210, Nlrp4f, Or10v1, Resp18, Vmn1r258, Plek2, Or8g51, Mageb18, Or8c8, Gtsf1l, Prl3d1, Or10d4b, Adar,
B3gnt3, Bbln, 1810009J06Rik, Cd2, Trim52, Ogfr, Elf2, Edem2, Klra8, Pcdhga12, Zfp69, Ube2j1, CLCA4, Or2m12, Ppat, Gbe1, Or10j2, Bod1l, Cbx5, Pianp, Ankrd26, Vmn1r245, Bhlhe22, Aadacl2fm2, Klra4,
Or2y17, Trpv2, Vmn1r231, Cbx6, Vmn1r177, Or1j15, Sftpa1, Or14a260, Or5b111, Nr1h4, Utp14a, Or51a24, Rbm41, Hunk, Ryk, Vmn1r2, Vmn1r123, Sbf2, Spink5, Csn1s2b, Hamp, Or6c1, LOC100040160, Fhl5, Chp2,
Ugt2a3, Or2ag2b, Zfp879, Dynlt3, Rhox4d, Itih2, Or4k41, Or4g16, Armc8, Macc1, Insl3, Calb2, Rp2, Vcpkmt, Gm16451, Zfp791, Or2y1b, Or6c69b, Ms4a2, Fbxw5, Angpt1, Csmd3, Cpa6, Kdm6a, Or6c213,
LOC100039614, Amigo1, Or13f5, Bnip2, Gng7, Kars1, Ypel3, Agtpbp1, Hcfc1r1, Or1j17, Hnrnpu, Otud7b, Or10a2, Zfp560, Hoxc10, Repin1, Uqcc2, Dcdc2b, Or4a69, Nkiras1, Vmn1r115, Zfp607a, Mrgpre, Gdpd1, Ino80e,
Krtap3-2, Cnot10, Cd14, Nxf2, Scn10a, Dph7, Or2w1, Or11g25, Magea2, Gm381, Crtap, Pigp, Ywhaz, Thsd4, Arfgef3, Slc24a2, Or11h4b, Fmr1nb, Zfp974, Fbxw22, Mmrn1, Syk, Bcorl1, Sgce, Sfi1,
Saal1, Or8d2, Dlx5, Irx1, Sdr16c5, Vmn2r72, Akr1a1, G3bp2, Ankrd17, Itpripl1, Or5an11, Slc19a2, LOC434960, Drp2, Gm13057, LOC100039753, Fam184b, Pias3, Dcxr, Rps27a, Or8g21, Cypt15-ps, Klhl1, Tars1, Cimap3,
Ubqln2, Qtrt2, Lmo3, Or5p67, Il1rl2, Scp2d1, Tmco5a, Cblif, Sorbs2, Pwwp3b, Timeless, Ackr4, Adora3, Klra14-ps, Vmn2r93, Orm1, Arhgap8, Srarp, Grhl3, Napb, Wdfy1, Wfdc3, Pmvk, Or5d20, Rbmxl1,
Vsig4, Eif3a, Spry1, Gabrr2, Ptpdc1, Diras2, Pkhd1l1, Or12e1, Vmn1r100, Or2y3, Or8d2b, Art2a, Esp31, St6galnac5, Or4k2, Gm6222, Ahi1, Vmn1r93, Pmch, Or1j13, Dync1i2, Klra2, Manea, Gm1604b, Il27,
Heatr3, Wipf3, Saysd1, Sh3kbp1, Pmel, Or1o2, Pnlip, Or5be3, Cwh43, Wfdc15a, Phactr1, Clcn4, Or4f60, Nudt7, Lonrf2, Mcf2, Vmn1r179, Arhgap32, Igfbp5, Sec22b, Tab2, Or5v1, Syndig1, Srxn1, Nop56,
Txnrd3, Wfdc6b, Efhd1, Scoc, Or1ak2, Defb33, Suv39h1, Fbxo39, Or4b12, Ptprd, Aste1, Slitrk1, Il4, Phkg2, Vrk2, Ssty2, Or5g9, Arhgef5, Vmn1r113, AY761185, Ctsc, Myadm, Abca8b, Marchf1, Vmn2r30,
Krtap19-3, Arl1, Prox1, Ubr7, Psg23, Yrdc, Or2aa1, Vmn2r70, Rhobtb2, Arhgef39, Uqcr10, Rims1, Glipr1l2, Aox1, Lrfn1, Or5w11, Rem2, H2-M10.4, Zfp933, Ms4a15, Vmn2r109, Vmn1r163, Cpvl, Gm9758, Or5an6,
AF366264, Syna, Gpr174, H2ac4, Zfp932, Mnat1, Skap1, Or5j3, S100a13, Tmem223, Prkacb, Ddx3x, Far2, Dnaaf6rt, Taar8b, P2ry10b, Abhd18, Trpv1, Trpc2, Dsg4, Pgap2, Yes1, Vmn2r17, Or13j1, Or52n3,
Gm5878, Smarcad1, Prss27, Neurod4, Or10w1, Bpi, Snurf, Gna12, Mlana, Chp1, Vmn1r1, Tmem243, Vmn1r124, Gmppb, Tmem252, Rfx2, Srsf11, Vmn2r75, Pigq, Fam131a, Ugt2b38, Tagap, Mcpt9, Ldah, Hnrnpa1,
Mgat4e, Dpysl5, Rgs22, Ncr1, Rint1, Zfp61, H3c2, Soat1, Il36b, Thnsl1, Tmem131l, Tbx3, Or8k33, AY074887, Mthfr, Shq1, Tnpo1, Or4c10, Hspa2, Pdia6, Cpa5, Vmn1r135, Klra21, Klrb1a, Slc39a7,
Mt2, Or5b12b, Or5b107, Pxylp1, Nrxn3, Os9, Vmn1r155, Trim44, Ankrd45, Orai2, Gm10413, Acsf3, Or4c110, Aagab, Cdc50a, Vmn2r103, Skint7, Srpx2, Tmf1, Or5d47, Mrgpra9, Or2h1b, Vmn1r117, D2hgdh, Zfp595,
Speer4e1, Hint1, Lyg1, Vmn1r19, Eapp, Flad1, Ltbp1, Rad51d, Arid3b, Slc7a11, Rps7, Pnliprp2, Vmn1r247, Ypel5, Rhbdf2, Cnpy2, Pacs1, Mttp, Lifr, Tmem207, Or4c108, Cyp2a12, Lkaaear1, Liat1, Lrrc57,
Cuedc2, Vmn1r36, Or12e10, Tas2r110, Vmn1r241, Fgfbp3, Vmn1r83, 1700034J05Rik, Slc41a1, Aadacl4fm5, Taar7f, Plxnb3, Eif4enif1, Or5h26, Kif20b, Dars2, Ankrd40, Tas2r124, Atxn7, Vmn2r95, Or8g26, Kpna4, Vmn2r50, Zfp182, Ankrd29

Gene list: CBEPB (mouse)
